Conventional dendritic cell 2(cDC2), Esophagus
Homo sapiens, CellMarker 2.0

Papers: scRNA-seq assessment of the human lung, spleen, and esophagus tissue stability after cold preservation. Genome biology 2020 (PMID 31892341)
Tissue: Esophagus
Condition: normal

Marker genes (2):
- CLEC10A (C-type lectin domain containing 10A): experiment (PMID 31892341)
- CD1C (CD1c molecule): experiment (PMID 31892341)
